glut1
Homo sapiens, Harmonizome dataset GeneRIF Biological Term Annotations

Set type: biological term
Association: gene-biological term associations from literature-supported statements describing functions of genes
Measurement: association by literature curation

Genes (83):
- ABCB1 (ATP binding cassette subfamily B member 1)
- AKT1 (AKT serine/threonine kinase 1)
- APAF1 (apoptotic peptidase activating factor 1)
- ATM (ATM serine/threonine kinase)
- BAX (BCL2 associated X, apoptosis regulator)
- BCL2 (BCL2 apoptosis regulator)
- BCL2L1 (BCL2 like 1)
- BRAF (B-Raf proto-oncogene, serine/threonine kinase)
- BSG (basigin (Ok blood group))
- CA9 (carbonic anhydrase 9)
- CD44 (CD44 molecule (IN blood group))
- CDKN2A (cyclin dependent kinase inhibitor 2A)
- CLDN1 (claudin 1)
- CRH (corticotropin releasing hormone)
- CRHR1 (corticotropin releasing hormone receptor 1)
- CRHR2 (corticotropin releasing hormone receptor 2)
- CTNNB1 (catenin beta 1)
- CXCL12 (C-X-C motif chemokine ligand 12)
- DLG1 (discs large MAGUK scaffold protein 1)
- EGFR (epidermal growth factor receptor)
- EPAS1 (endothelial PAS domain protein 1)
- EPO (erythropoietin)
- ERBB2 (erb-b2 receptor tyrosine kinase 2)
- EZR (ezrin)
- FGF2 (fibroblast growth factor 2)
- FGF21 (fibroblast growth factor 21)
- FOXP3 (forkhead box P3)
- GCG (glucagon)
- GIPC1 (GIPC PDZ domain containing family member 1)
- GPC3 (glypican 3)
- HIF1A (hypoxia inducible factor 1 subunit alpha)
- HIF3A (hypoxia inducible factor 3 subunit alpha)
- HK2 (hexokinase 2)
- HNRNPA2B1 (heterogeneous nuclear ribonucleoprotein A2/B1)
- IGF1R (insulin like growth factor 1 receptor)
- IGF2BP3 (insulin like growth factor 2 mRNA binding protein 3)
- IKBKB (inhibitor of nuclear factor kappa B kinase subunit beta)
- KRAS (KRas proto-oncogene, GTPase)
- LEP (leptin)
- LEPR (leptin receptor)
- LOX (lysyl oxidase)
- MGAT5 (alpha-1,6-mannosylglycoprotein 6-beta-N-acetylglucosaminyltransferase)
- MKI67 (marker of proliferation Ki-67)
- MMP14 (matrix metallopeptidase 14)
- MMP2 (matrix metallopeptidase 2)
- MUC1 (mucin 1, cell surface associated)
- NFKB1 (nuclear factor kappa B subunit 1)
- NOS2 (nitric oxide synthase 2)
- PCNA (proliferating cell nuclear antigen)
- PFKFB4 (6-phosphofructo-2-kinase/fructose-2,6-biphosphatase 4)
- PKLR (pyruvate kinase L/R)
- PRKDC (protein kinase, DNA-activated, catalytic subunit)
- PROM1 (prominin 1)
- RAB8A (RAB8A, member RAS oncogene family)
- RETN (resistin)
- SGK1 (serum/glucocorticoid regulated kinase 1)
- SIRT1 (sirtuin 1)
- SLC16A1 (solute carrier family 16 member 1)
- SLC16A4 (solute carrier family 16 member 4)
- SLC26A4 (solute carrier family 26 member 4)
- SLC2A1 (solute carrier family 2 member 1)
- SLC2A12 (solute carrier family 2 member 12)
- SLC2A2 (solute carrier family 2 member 2)
- SLC2A3 (solute carrier family 2 member 3)
- SLC2A4 (solute carrier family 2 member 4)
- SLC2A5 (solute carrier family 2 member 5)
- SLC2A9 (solute carrier family 2 member 9)
- SLC3A2 (solute carrier family 3 member 2)
- SLC5A5 (solute carrier family 5 member 5)
- TBC1D4 (TBC1 domain family member 4)
- TG (thyroglobulin)
- TGFB1 (transforming growth factor beta 1)
- TKTL1 (transketolase like 1)
- TP63 (tumor protein p63)
- TPO (thyroid peroxidase)
- TRAF4 (TNF receptor associated factor 4)
- TXNIP (thioredoxin interacting protein)
- VEGFA (vascular endothelial growth factor A)
- WNK1 (WNK lysine deficient protein kinase 1)
- WT1 (WT1 transcription factor)
- XDH (xanthine dehydrogenase)
- XIAP (X-linked inhibitor of apoptosis)
- YBX1 (Y-box binding protein 1)
